microRNA set: RP11-37B2.1
Species: Homo sapiens
Database: miEAA, NPInter mature

microRNAs (16):
- hsa-miR-106a-3p
- hsa-miR-127-5p
- hsa-miR-136-3p
- hsa-miR-185-3p
- hsa-miR-330-3p
- hsa-miR-370-3p
- hsa-miR-371a-3p
- hsa-miR-382-5p
- hsa-miR-4306
- hsa-miR-455-3p
- hsa-miR-494-3p
- hsa-miR-519d-3p
- hsa-miR-520f-3p
- hsa-miR-526b-3p
- hsa-miR-613
- hsa-miR-665
